NCI-H128
Homo sapiens, Harmonizome dataset COSMIC Cell Line Gene Mutation Profiles

Small cell lung cancer cell line. (BRENDA Tissue and Enzyme Source Ontology, BTO_0003025)

Set type: cell line
Association: gene-cell line associations by mutation of gene in cell line
Measurement: gene mutation by data aggregation

Genes (372):
SESN3, KDM6A, TAS2R13, MYOM1, ADAMTS10, CNBD1, ZNF415, YY1AP1, HYDIN, DOT1L, AOAH, ITGB4, SPATA31D4, TMTC2, FCRL2, SYNE1, CECR2, MYO18B, FREM1, GABRG1, EDNRB, PCDHGA9, WDR87, CUL4B, WAPL,
UTP25, NTMT1, TSC22D2, PRR14L, ZNF33A, CTNNA2, DOCK7, CHRNG, DSCAM, DLG2, DDX5, MYBPC3, TLL2, CBLL1, DOCK11, SVIL, GPATCH3, LCT, LHCGR, ZFHX4, MYOM3, CNGB3, MYL7, NKG7, COL18A1,
ANP32CP, TSSK2, CCNT1, PHF3, AGBL1, ENTPD8, PTCH2, ZNF142, AHNAK2, DNPEP, NBAS, ZNF253, ZNF536, TPTE, ABCC12, ASTN2, ABCA12, PRUNE2, TNFRSF9, DBN1, SIDT1, CHPF2, PRPF19, OSCAR, COLEC12,
GALNT17, INF2, ZNF236, DNAAF5, SYT6, ZNF506, IFI16, LCE2A, MEGF8, SLC22A2, CASP5, GBP5, DNAJC1, ZDBF2, HTR3C, SCN3A, KIR3DL3, KRTAP5-4, IL1RAPL1, NRSN1, HMCN1, ZNF385D, F2RL1, ABCB8, AMBP,
RASA1, KDM4B, DOCK2, SERPINB11, ESPL1, CAPNS2, CD101, MUC12, CORIN, HRNR, TNN, MSH4, APBB1IP, TTN, SIRAL1, RB1, BUB3, KLC4, SRSF1, PCDHB3, PLCB1, ENPEP, EOMES, ATP8A1, TJP3,
CHD1L, ABHD16B, EHD4, TBX20, ARHGEF6, GH1, ROBO3, ACACB, FLT1, CCN3, TRPV6, TAS2R1, TFAP2E, GMNC, UGT2B28, GIMAP8, TADA1, RPS12, CLDN22, NT5M, TULP2, C3AR1, SPTBN4, ZC3H11A, TRAPPC2L,
EP400P1, CAD, GREB1L, PIWIL2, ZNF252P, TP73, TCHHL1, SPEN, PCDHB8, TOX, NAALADL2, ABCA2, XRN1, RGS22, SEPTIN8, NIBAN1, MBD5, CEP250, SOX30, OR2G6, ACTBL2, FRG1, DPP6, COL21A1, DNAH5,
CROT, CDC27, CLCN1, CHAT, CACNA1B, MUC19, GRK4, ARID1A, GRIN2B, PKD1L3, ADCY10, CYTH4, ENPP3, CDHR1, DAG1, KIAA1549, ADRA2A, APOD, LRP4, SLC28A2, SLIT3, CCDC27, PCLO, HUS1B, CCDC88B,
FCGR2B, MKKS, COL6A2, FCRL1, GIP, SIGLEC10, DNAJB14, SCNN1A, KRT6C, TM9SF3, ARHGEF10, COX4I1, MUC4, OR11G2, CST9L, KIF4B, RASAL1, CLCA2, ARID4A, KMT2A, MED23, SEL1L2, SPATA31F1, NPC1, NCKAP1L,
ADGB, HTR3D, NETO1, AFF1, NOS3, PTPRM, TAOK3, H1-5, NUP153, SCGN, HDGF, PPOX, FYB1, GCNT2P1, EP400, COL27A1, PDZRN4, MBTPS1, CUBN, LGR4, RABIF, CDK13, ELAVL2, OASL, GOLGA1,
H2BW1, ADGRL3, DSE, MRGPRX2, ZBTB12, RNASE2, PREX2, SPATA18, LIX1L, OR2T34, EPHA6, SLC25A13, GRIA4, FHIP1B, TRMT11, NTNG2, DNAI4, ADAMTS3, DROSHA, SLCO1B1, PCDH15, H3C3, SYNPO2, CNTNAP2, PNO1,
FUBP1, EIF6, LRP1, EPHA8, CTDSP1, SRGN, CSMD3, KTN1, WDR97, NTM, STX16, TNFAIP3, MAP9, CHD9, CHTOP, GALNTL6, PI4KA, GAPVD1, FOXR2, PARP6, EHHADH, CCAR2, KCNB2, ITIH6, TP53,
MTUS2, OR52J3, SPATA31D1, DNAJC13, CDCA8, MS4A4A, DOP1B, HNRNPUL1, KMT2C, TOX2, FRMPD3, HPR, HIVEP2, SHKBP1, CCDC18, FAT4, PAK6, DNAH9, LHX8, CC2D1A, WDFY1, ZNF90, RASSF5, ATR, PGLYRP3,
CEP350, TNXB, DNMT3B, WDR41, POTEH, PLEKHO1, PLA1A, SH3BP4, OR7E24, OR11L1, RAPGEF2, OR2M2, ZNF705G, NLRP1, CLK3, PDZK1IP1, NAV3, HERC5, SERPINI2, SEMA5A, SACK1D, PES1, AUTS2, ANKRD13A, RABEP2,
SIGLEC12, DUOXA1, MFSD2B, ZBTB35, BCHE, CLCN2, PDE1C, TCF20, TET3, ABCB5, MYCBP2, MUTYH, KCNA3, GMPS, TRPM6, ZNF831, EYA4, AADAC, VWA5A, RCBTB2, LYST, DYNC2H1
